# Ch-nh oxidoreductases, nad or nadp as acceptor (OXRCHNHNAD)

Organism: Drosophila melanogaster
Source: FlyBase gene groups

Members (11):
P5cr-2, Nmdmc, P5cr, Dhfr, CG8665, CG7560, CG9471, LKRSDH, pug, CG4872, Dhpr

Identifier: FBgg0000999
Parent terms: subgroup of Ch-nh group oxidoreductases (OXRCHNH)
